Organism: Homo sapiens
Source: Enrichr library GO Biological Process 2026
Set type: genes annotated to a Gene Ontology biological process
Resource: http://www.geneontology.org/

Genes (9):
DUOX1, SIGLEC16, CYBA, EMILIN1, GRN, EMILIN2, PGC, KLK3, NLRP10

Gene list: Positive Regulation of Defense Response to Bacterium (GO:1900426)
